Gene list: translational elongation
Species: Homo sapiens
Database: Harmonizome dataset GO Biological Process Annotations 2015
Description: The successive addition of amino acid residues to a nascent polypeptide chain during protein biosynthesis. (Gene Ontology, GO_0006414)
Link: http://amigo.geneontology.org/amigo/term/GO:0006414
Set type: biological process

Genes (182):
ABTB1, AURKAIP1, CHCHD1, DAP3, DIO2, EEF1A1, EEF1A2, EEF1B2, EEF1D, EEF1G, EEF2, EEFSEC, EFL1, EIF5A, EIF5A2, EIF5AL1, GADD45GIP1, GFM1, GFM2, HBS1L, KGD4, MRPL1, MRPL10, MRPL11, MRPL12,
MRPL13, MRPL14, MRPL15, MRPL16, MRPL17, MRPL18, MRPL19, MRPL2, MRPL20, MRPL21, MRPL22, MRPL23, MRPL24, MRPL27, MRPL28, MRPL3, MRPL30, MRPL32, MRPL33, MRPL34, MRPL35, MRPL36, MRPL37, MRPL38, MRPL39,
MRPL4, MRPL40, MRPL41, MRPL42, MRPL43, MRPL44, MRPL46, MRPL47, MRPL48, MRPL49, MRPL50, MRPL51, MRPL52, MRPL53, MRPL54, MRPL55, MRPL58, MRPL9, MRPS10, MRPS11, MRPS12, MRPS14, MRPS15, MRPS16, MRPS17,
MRPS18A, MRPS18B, MRPS18C, MRPS21, MRPS22, MRPS23, MRPS24, MRPS25, MRPS26, MRPS27, MRPS28, MRPS30, MRPS31, MRPS33, MRPS34, MRPS35, MRPS5, MRPS6, MRPS7, MRPS9, PSTK, PTCD3, RPL10, RPL10A, RPL11,
RPL12, RPL13, RPL13A, RPL14, RPL15, RPL18, RPL18A, RPL19, RPL21, RPL22, RPL23, RPL23A, RPL24, RPL26, RPL26L1, RPL27, RPL27A, RPL28, RPL29, RPL3, RPL30, RPL31, RPL32, RPL34, RPL35,
RPL35A, RPL36, RPL36A, RPL37, RPL37A, RPL38, RPL39, RPL3L, RPL4, RPL41, RPL5, RPL6, RPL7, RPL7A, RPL8, RPL9, RPLP0, RPLP1, RPLP2, RPS10, RPS11, RPS12, RPS13, RPS14, RPS15,
RPS15A, RPS16, RPS17, RPS18, RPS19, RPS2, RPS20, RPS21, RPS23, RPS24, RPS25, RPS27, RPS27A, RPS28, RPS29, RPS3, RPS3A, RPS4X, RPS4Y1, RPS5, RPS6, RPS7, RPS8, RPS9, RPSA,
SECISBP2, SELENOT, SEPSECS, TRNAU1AP, TSFM, TUFM, UBA52
